Disease: pancreatic mucinous cystadenoma
Species: Danio rerio
Database: Alliance of Genome Resources disease annotations
Identifier: DOID:7235
Synonyms: pancreatic mucinous cystic neoplasm
Parent terms: is a pancreatic cystadenoma
Evidence codes: IEA electronic annotation

Associated genes (1):
- kras (KRas proto-oncogene, GTPase): implicated via orthology, IEA based on KRAS (Hsa)
